Organism: Homo sapiens
Source: miEAA, GO Annotations indirect mature

microRNAs (248):
hsa-miR-6829-3p, hsa-miR-106b-5p, hsa-miR-1289, hsa-miR-6884-5p, hsa-miR-3190-5p, hsa-miR-6088, hsa-miR-1827, hsa-miR-373-3p, hsa-miR-6785-5p, hsa-miR-4743-3p, hsa-miR-619-5p, hsa-miR-8055, hsa-miR-421, hsa-miR-526b-3p, hsa-miR-30c-2-3p, hsa-miR-5587-5p, hsa-miR-4530, hsa-miR-548s, hsa-miR-4759, hsa-miR-6801-5p, hsa-miR-6727-3p, hsa-miR-590-3p, hsa-miR-3927-3p, hsa-miR-4731-5p, hsa-let-7a-5p,
hsa-miR-6893-5p, hsa-miR-3135b, hsa-miR-6793-3p, hsa-miR-3122, hsa-miR-4699-3p, hsa-miR-548bb-3p, hsa-miR-8485, hsa-miR-26b-5p, hsa-miR-6791-3p, hsa-miR-186-5p, hsa-miR-372-3p, hsa-miR-4276, hsa-miR-4263, hsa-let-7b-5p, hsa-miR-4478, hsa-miR-4770, hsa-miR-6773-3p, hsa-miR-6807-5p, hsa-miR-6799-5p, hsa-miR-3074-5p, hsa-let-7c-5p, hsa-miR-3666, hsa-miR-7106-5p, hsa-miR-302c-3p, hsa-miR-130b-3p,
hsa-miR-6823-5p, hsa-miR-4267, hsa-miR-3926, hsa-miR-3155a, hsa-miR-766-3p, hsa-miR-129-5p, hsa-miR-4724-5p, hsa-miR-30c-1-3p, hsa-miR-4768-3p, hsa-miR-4672, hsa-miR-484, hsa-miR-6883-5p, hsa-miR-500b-3p, hsa-miR-3652, hsa-miR-98-5p, hsa-let-7f-5p, hsa-miR-4437, hsa-miR-30b-3p, hsa-miR-4789-3p, hsa-miR-615-3p, hsa-miR-149-3p, hsa-miR-520e-3p, hsa-miR-5590-3p, hsa-let-7i-5p, hsa-miR-6720-5p,
hsa-miR-186-3p, hsa-miR-5088-5p, hsa-miR-383-3p, hsa-miR-548h-3p, hsa-miR-4430, hsa-miR-8083, hsa-miR-340-5p, hsa-miR-4722-3p, hsa-miR-4728-5p, hsa-miR-5187-3p, hsa-miR-4707-3p, hsa-miR-6771-3p, hsa-miR-5589-5p, hsa-miR-576-5p, hsa-miR-515-5p, hsa-miR-450a-1-3p, hsa-miR-3198, hsa-miR-4695-5p, hsa-miR-520a-3p, hsa-miR-6499-3p, hsa-miR-142-5p, hsa-miR-4775, hsa-miR-24-3p, hsa-miR-342-3p, hsa-miR-7-5p,
hsa-miR-6506-5p, hsa-miR-4500, hsa-miR-520h, hsa-miR-4458, hsa-miR-3133, hsa-miR-455-3p, hsa-miR-4284, hsa-miR-4781-3p, hsa-miR-3117-3p, hsa-miR-4309, hsa-miR-6888-3p, hsa-miR-665, hsa-miR-6086, hsa-miR-6890-3p, hsa-miR-552-3p, hsa-miR-520d-3p, hsa-miR-6504-3p, hsa-miR-16-5p, hsa-miR-6837-5p, hsa-miR-5003-3p, hsa-miR-150-5p, hsa-miR-492, hsa-miR-4716-5p, hsa-miR-377-3p, hsa-miR-32-3p,
hsa-miR-3622b-5p, hsa-miR-3169, hsa-miR-377-5p, hsa-miR-96-5p, hsa-miR-6747-3p, hsa-miR-6849-3p, hsa-miR-7161-5p, hsa-miR-485-5p, hsa-miR-519e-5p, hsa-miR-15b-3p, hsa-miR-4454, hsa-miR-1304-3p, hsa-miR-5698, hsa-miR-887-5p, hsa-miR-512-3p, hsa-miR-520c-3p, hsa-miR-4295, hsa-miR-301a-3p, hsa-miR-10a-5p, hsa-miR-6776-5p, hsa-miR-520g-3p, hsa-miR-4294, hsa-miR-4786-5p, hsa-miR-548u, hsa-miR-6514-5p,
hsa-miR-215-3p, hsa-miR-6768-5p, hsa-miR-4311, hsa-miR-4451, hsa-miR-5001-3p, hsa-miR-6779-5p, hsa-miR-519d-3p, hsa-miR-4671-3p, hsa-let-7g-5p, hsa-miR-454-3p, hsa-miR-4708-5p, hsa-miR-4722-5p, hsa-miR-6778-3p, hsa-miR-3913-5p, hsa-miR-520b-3p, hsa-miR-302d-3p, hsa-miR-6831-5p, hsa-miR-6836-3p, hsa-miR-3120-5p, hsa-miR-5694, hsa-miR-4685-5p, hsa-miR-627-3p, hsa-miR-20a-5p, hsa-miR-9-5p, hsa-miR-3929,
hsa-miR-4649-3p, hsa-miR-499a-3p, hsa-miR-136-5p, hsa-miR-302b-3p, hsa-miR-302a-3p, hsa-miR-214-5p, hsa-miR-335-5p, hsa-miR-3155b, hsa-miR-338-3p, hsa-miR-548as-3p, hsa-miR-3934-5p, hsa-miR-20b-5p, hsa-miR-17-5p, hsa-miR-5190, hsa-miR-4772-3p, hsa-miR-23a-3p, hsa-miR-6780a-5p, hsa-miR-5089-5p, hsa-miR-940, hsa-miR-3689c, hsa-miR-605-5p, hsa-miR-10b-5p, hsa-miR-548d-3p, hsa-miR-93-5p, hsa-miR-6513-5p,
hsa-miR-5693, hsa-miR-193b-3p, hsa-miR-7977, hsa-miR-143-5p, hsa-miR-124-3p, hsa-miR-548ac, hsa-miR-301b-3p, hsa-miR-6732-3p, hsa-miR-5094, hsa-miR-508-5p, hsa-miR-1295b-3p, hsa-miR-7160-5p, hsa-miR-122-5p, hsa-miR-21-5p, hsa-miR-411-5p, hsa-let-7d-5p, hsa-miR-143-3p, hsa-let-7e-5p, hsa-miR-6516-5p, hsa-miR-6512-3p, hsa-miR-3677-5p, hsa-miR-548z, hsa-miR-4524b-3p, hsa-miR-1257, hsa-miR-6808-5p,
hsa-miR-7113-5p, hsa-miR-6879-3p, hsa-miR-1273h-5p, hsa-miR-5586-5p, hsa-miR-4435, hsa-miR-7151-3p, hsa-miR-130a-3p, hsa-miR-3664-5p, hsa-miR-3689b-3p, hsa-miR-6788-5p, hsa-miR-6844, hsa-miR-6840-3p, hsa-miR-629-3p, hsa-miR-8082, hsa-miR-1208, hsa-miR-504-3p, hsa-miR-4534, hsa-miR-6767-3p, hsa-miR-1247-3p, hsa-miR-106a-5p, hsa-miR-302e, hsa-miR-3689a-3p, hsa-miR-499b-3p

microRNA set: acyl-CoA hydrolase activity (GO:0047617)
